positive regulation of glutathione biosynthetic process (GO:1903788)
Mus musculus, miEAA, GO Annotations indirect mature

microRNAs (4):
- mmu-let-7b-5p
- mmu-miR-17-5p
- mmu-miR-217-5p
- mmu-miR-93-5p
